Organism: Homo sapiens
Source: CellMarker 2.0
Tissue: Embryo
Condition: Glioblastoma

Marker genes (4):
- FABP7 (fatty acid binding protein 7): reported as BLBP; experiment (PMID 32004492)
- HOPX (HOP homeobox): experiment (PMID 32004492)
- IL6ST (interleukin 6 cytokine family signal transducer): experiment (PMID 32004492)
- LIFR (LIF receptor subunit alpha): experiment (PMID 32004492)

Cell type: Neural stem cell, Embryo, Glioblastoma
Cell Ontology: CL:0000047
Papers: Adult Human Glioblastomas Harbor Radial Glia-like Cells. Stem cell reports 2020 (PMID 32004492)
